Organism: Rattus norvegicus
Source: Rat Genome Database disease ontology annotations
Evidence codes: ISO sequence orthology

Genes annotated directly (2):
- Col4a4 (collagen type IV alpha 4 chain): ISO from OMIM; ISO from ClinVar PMID:11375996; ISO from ClinVar PMID:12325029
- Col4a3 (collagen type IV alpha 3 chain): ISO from ClinVar PMID:24033266

Disease: Benign Familial Hematuria 1
A benign familial hematuria caused by heterozygous mutation in the COL4A4 gene on chromosome 2q36.
Identifier: DOID:9006352
Synonyms: BFH1
Parent terms: is a benign familial hematuria
